Set: MTPAP
Species: Homo sapiens
Database: Enrichr library BioPlex 2017
Set type: proteins that physically interact with the named protein or belong to its complex
Resource: http://bioplex.hms.harvard.edu/

Genes (10):
YBEY, LGALS7, CALCOCO2, CD79A, TSPYL6, LRP1, EID1, THBS3, VWA5A, EMILIN1
